Organism: Rattus norvegicus
Source: Rat Genome Database disease ontology annotations
Evidence codes: ISO sequence orthology; ISS sequence or structural similarity

Genes annotated directly (44):
- Alb (albumin): ISO from CTD PMID:12239465
- Apcs (amyloid P component, serum): ISO from CTD PMID:34142820
- C1qa (complement C1q A chain): ISO from CTD PMID:34142820
- C1qc (complement C1q C chain): ISO from CTD PMID:34142820
- Cav1 (caveolin 1): ISO from CTD PMID:25811541
- Celf2 (CUGBP, Elav-like family member 2): ISO from CTD PMID:25811541
- Cfhr1 (complement factor H-related 1): ISO from CTD PMID:34142820
- Cfp (complement factor properdin): ISO from CTD PMID:34142820
- Clu (clusterin): ISO PMID:12036968
- Cops5 (COP9 signalosome subunit 5): ISO from CTD PMID:25811541
- Crp (C-reactive protein): ISO from CTD PMID:34142820
- Csf3 (colony stimulating factor 3): ISO from CTD PMID:11321886
- Ctnnb1 (catenin beta 1): ISO from CTD PMID:25811541
- Cul1 (cullin 1): ISO from CTD PMID:25811541
- Cul4a (cullin 4A): ISO from CTD PMID:25811541
- Derl1 (derlin 1): ISO from CTD PMID:25811541
- Elmo1 (engulfment and cell motility 1): ISO from CTD PMID:25811541
- Ep300 (EP300 lysine acetyltransferase): ISO from CTD PMID:25811541
- Fbxo6 (F-box protein 6): ISO from CTD PMID:25811541
- Gstm1 (glutathione S-transferase mu 1): ISO PMID:28689274
- Ifng (interferon gamma): ISO from CTD PMID:25811541
- Lbp (lipopolysaccharide binding protein): ISO from CTD PMID:34142820
- Lrg1 (leucine-rich alpha-2-glycoprotein 1): ISO from CTD PMID:34142820
- Mif (macrophage migration inhibitory factor): ISO from CTD PMID:9372356
- Mir18a (microRNA 18a): ISO from CTD PMID:34142820
- Nedd4 (NEDD4 E3 ubiquitin protein ligase): ISO from CTD PMID:25811541
- Nfkbiz (NFKB inhibitor zeta): ISS from MouseDO
- Nos2 (nitric oxide synthase 2): ISO from CTD PMID:10620138
- Nucb1 (nucleobindin 1): ISO from CTD PMID:25811541
- Orm1 (orosomucoid 1): ISO from CTD PMID:34142820
- Parp1 (poly (ADP-ribose) polymerase 1): ISO from CTD PMID:25811541
- Pml (PML nuclear body scaffold): ISO from CTD PMID:25811541
- Pros1 (protein S): ISO from CTD PMID:34142820
- Psmc5 (proteasome 26S subunit, ATPase 5): ISO from CTD PMID:25811541
- Ptger3 (prostaglandin E receptor 3): ISO from CTD PMID:21966456
- Ptgis (prostaglandin I2 synthase): ISO from CTD PMID:25811541
- Rb1 (RB transcriptional corepressor 1): ISO from CTD PMID:25811541
- Rbx1 (ring-box 1): ISO from CTD PMID:25811541
- RT1-Bb (RT1 class II, locus Bb): susceptibility, ISO PMID:8841298
- RT1-CE13 (RT1 class I, locus CE13): ISO PMID:19018717 | susceptibility, ISO PMID:23692434
- RT1-CE16 (RT1 class I, locus CE16): ISO from CTD; ISO from ClinVar PMID:25741868 | susceptibility, ISO from OMIM
- Tnf (tumor necrosis factor): ISO PMID:9852250
- Vcp (valosin-containing protein): ISO from CTD PMID:25811541
- Vwf (von Willebrand factor): ISO from CTD PMID:34142820

Disease: Stevens-Johnson syndrome
A skin disease that is characterized by ulceration of less than 10 percent of the surface area of the body. The disease is often precipitated by the use of medications, such as antibiotics or antiepileptics, or onset of infection.
Identifier: DOID:0050426
Synonyms: drug-induced Stevens-Johnson syndrome; Lyell's Syndrome; Lyell's Syndromes; Lyell Syndrome; Mycoplasma Induced Stevens Johnson Syndrome; Nonstaphylococcal Scalded Skin Syndrome
Parent terms: is a erythema multiforme; is a syndrome; is a Drug Eruptions; is a stomatitis
